Graves' disease
Homo sapiens, Enrichr library Rare Diseases AutoRIF Gene Lists

Set type: genes associated with a disease
Resource: https://amp.pharm.mssm.edu/geneshot/

Genes (107):
ABO, ADRB1, ADRB2, AFP, AGA, AIRE, ANG, APC, APCS, APOE, ASL, BAD, BCR, C2, C3, CAD, CASP3, CCL2, CCL5, CD14, CD19, CD28, CD34, CD4, CD40,
CD44, CD52, CD80, CD86, COIL, CRP, CTLA4, CXCL10, CXCL11, CXCL9, CXCR3, CXCR4, CYP27B1, EBP, ECD, EGFR, FAS, FASLG, FCRL3, FOXP3, GAL, GAN, HAS2, HBA1, HLA-A,
HLA-B, HLA-DPB1, HLA-DQA1, HLA-DQB1, HLA-DRA, HLA-DRB1, HP, ICAM1, ICOS, IDE, IFIH1, IGF1, IGF1R, IL10, IL12B, IL13, IL16, IL17C, IL18, IL1B, IL1RN, IL21, IL2RA, IL4, IL6,
INS, ITCH, KIT, MARCO, MMD, MPO, MSC, NODAL, NUCLEOLIN, PCNA, PDGFB, POLE, POMC, PRKN, PTGS2, PTH, PTPN22, REN, RET, SHBG, SLC26A4, SRR, SST, TG, TGFB1,
TNF, TPO, TRH, TRO, TSHR, VDR, VEGFA
